PD233935
Homo sapiens, Probes & Drugs

Targets (4):
- CYP2C19 (cytochrome P450 family 2 subfamily C member 19): biochemical pActivity 4.7
- CYP3A4 (cytochrome P450 family 3 subfamily A member 4): biochemical pActivity 5.45
- CYP2C9 (cytochrome P450 family 2 subfamily C member 9): biochemical pActivity 5.65
- ALDH1A1 (aldehyde dehydrogenase 1 family member A1): biochemical pActivity 5.65
